Propyl 4-hydroxybenzoate
Homo sapiens, DSigDB

Evidence: PubChem bioassay activity

Targets (6):
- AR (androgen receptor): Potency 25.1189 uM
- ALDH1A1 (aldehyde dehydrogenase 1 family member A1): Potency 10.0 uM
- NFE2L2 (NFE2 like bZIP transcription factor 2): Potency 17.2289 uM
- ESR1 (estrogen receptor 1): Potency 3.5481 uM; Potency 5.0119 uM; Potency 6.1131 uM; Potency 21.1317 uM
- AHR (aryl hydrocarbon receptor): Potency 8.6349 uM
- PPARG (peroxisome proliferator activated receptor gamma): Potency 35.4813 uM
